GO0070577 histone acetyl lysine binding
Homo sapiens, miEAA, miRWalk GO mature

microRNAs (53):
hsa-miR-26b-5p, hsa-miR-141-3p, hsa-miR-296-3p, hsa-miR-320a-3p, hsa-miR-92a-3p, hsa-miR-30a-5p, hsa-let-7e-5p, hsa-miR-23a-3p, hsa-miR-128-3p, hsa-miR-200c-3p, hsa-miR-17-5p, hsa-miR-1227-3p, hsa-miR-222-3p, hsa-miR-615-3p, hsa-miR-1180-3p, hsa-miR-30b-5p, hsa-miR-193a-3p, hsa-miR-7-5p, hsa-miR-1229-3p, hsa-miR-155-5p, hsa-miR-504-5p, hsa-miR-193b-3p, hsa-miR-27b-3p, hsa-let-7b-5p, hsa-miR-192-5p,
hsa-miR-1-3p, hsa-miR-1296-5p, hsa-miR-320b, hsa-miR-99a-5p, hsa-let-7a-5p, hsa-miR-335-5p, hsa-miR-671-5p, hsa-miR-484, hsa-miR-21-5p, hsa-miR-34a-5p, hsa-miR-760, hsa-miR-204-5p, hsa-miR-877-5p, hsa-miR-769-3p, hsa-miR-877-3p, hsa-let-7d-5p, hsa-miR-423-3p, hsa-miR-100-5p, hsa-miR-93-5p, hsa-let-7c-5p, hsa-miR-425-5p, hsa-miR-98-5p, hsa-miR-328-3p, hsa-let-7f-5p, hsa-miR-342-5p,
hsa-miR-505-5p, hsa-miR-16-5p, hsa-miR-940
